Organism: Xenopus tropicalis
Source: Alliance of Genome Resources disease annotations
Evidence codes: IEA electronic annotation

Associated genes (1):
- aicda (activation-induced cytidine deaminase): implicated via orthology, IEA based on AICDA (Hsa), Aicda (Mmu)

Disease: immunodeficiency with hyper-IgM type 2
A hyper IgM syndrome that is characterized by normal or elevated serum IgM levels with absence of IgG, IgA, and IgE, resulting in a profound susceptibility to bacterial infections that has material basis in homozygous or compound heterozygous mutation in the AICDA gene on chromosome 12p13.
Identifier: DOID:0060758
Synonyms: activation-induced cytidine deaminase deficiency; AID deficiency; HIGM2; HIGM2 syndrome; hyper IgM immunodeficiency syndrome type 2; hyper IgM syndrome 2
Parent terms: is a autosomal recessive disease; is a hyper IgM syndrome; is a Hypergammaglobulinemia
